Organism: Homo sapiens
Source: Enrichr library Rare Diseases AutoRIF Gene Lists
Set type: genes associated with a disease
Resource: https://amp.pharm.mssm.edu/geneshot/

Genes (32):
ABCC1, ABCC2, ABCC6, ABCC8, ANG, CA2, CFTR, FOXA2, GCK, GLUD1, HADH, HK1, HNF1A, HNF4A, IGFBP1, INS, KCNJ11, KCNJ5, MEN1, MTOR, PAX8, PGD, PGM1, SKP2, SLC16A1,
SLC2A2, SLC37A1, SLC37A3, SPR, TCF7L2, TRPM4, UCP2

Set: Hyperinsulinemic hypoglycemia familial 3
